Organism: Bos taurus
Source: Gene Ontology annotations
Aspect: molecular function
Evidence codes: IEA electronic annotation; ISS sequence or structural similarity

Genes annotated directly (1):
- DCPH1 (damage control phosphatase 1): enables, IEA; ISS

Further genes annotated to more specific terms (5):
PCMTD1, PCMT1, PCMTD2, LCMT1, ICMT

GO term: protein carboxyl O-methyltransferase activity
Catalysis of the transfer of a methyl group to a carboxyl group on a protein.
Identifier: GO:0051998
Synonyms: protein carboxyl methyltransferase activity
Parent terms: is a protein methyltransferase activity; is a carboxyl-O-methyltransferase activity
Child terms with annotated genes: protein C-terminal carboxyl O-methyltransferase activity (2); protein-L-isoaspartate (D-aspartate) O-methyltransferase activity (3); protein-glutamate O-methyltransferase activity (1)
